Prostaglandin E2 receptor EP4 (PTGER4)
Therapeutic Target Database, clinical trial target

Gene: PTGER4
Synonyms: Prostanoid EP4 receptor; Prostaglandin E2 receptor EP4 subtype; PTGER2; PGE2 receptor EP4 subtype; PGE receptor EP4 subtype
Class: GPCR rhodopsin
Function: Receptor for prostaglandin E2 (PGE2). The activity of this receptor is mediated by G(s) proteins that stimulate adenylate cyclase. Has a relaxing effect on smooth muscle. May play an important role in regulating renal hemodynamics, intestinal epithelial transport, adrenal aldosterone secretion, and uterine function.

Drugs by highest clinical status
Phase 2: RQ-00000007 (oral) (antagonist); ONO-AE1-437 (agonist); BGC-20-1531 (antagonist); 16,16-dimethyl-PGE2 (agonist)
Phase 1/2: IK-007
Phase 1: E7046 (antagonist); ONO-4232 (agonist); ONO-4578 (antagonist); AN0025; TPST-1495
Clinical trial: PGF2alpha (agonist)
Patented: BUTAPROST (antagonist)
Discontinued in Phase 2: ONO-4819 (agonist)
Investigative: 13,14-dihydro-PGE1 (agonist); 11-deoxy-PGE2 (agonist); MK-2894 (antagonist); GW 627368 (antagonist); 8-aza-11-deoxyprostaglandin E1 (inhibitor); 1-OH-PGE1 (agonist); L902688 (agonist); PF-04475270 (agonist); KAG-308 (agonist); CR-5790 (antagonist); RQ-00000008 (antagonist); ER819762 (antagonist); TCS 2510 (agonist); CP734432 (agonist); 19(R)-OH-PGE2 (agonist); AH23848 (antagonist); ONO-AE3-240 (antagonist); ONO-AE3-208 (antagonist); ONO-AE2-227 (antagonist); 3-(2-cinnamylphenyl)acrylic acid (inhibitor); 3-(2-(4-methoxycinnamyl)phenyl)acrylic acid (inhibitor); ONO-AE1-329 (agonist); 11-deoxy-PGE1 (agonist); FR-181157 (inhibitor); 3-(2-((E)-3-phenylprop-1-enyl)phenyl)acrylic acid (inhibitor); 3-(2-(naphthalen-2-ylmethyl)phenyl)acrylic acid (inhibitor); cicaprost (agonist); butaprost (free acid form) (agonist); M&B 28767 (agonist); PGD2 (agonist); carbacyclin (agonist); U46619 (agonist)
